# drug psychosis

Organism: Homo sapiens
Source: Alliance of Genome Resources disease annotations
Evidence codes: IAGP association of genotype and phenotype; IEA electronic annotation

Associated genes (6):
- ARRB2 (arrestin beta 2): marker via orthology, IEA based on Arrb2 (Rno)
- SLC1A2 (solute carrier family 1 member 2): implicated, IAGP PMID:36836504
- OPRM1 (opioid receptor mu 1): implicated, IAGP PMID:16402083
- DRD2 (dopamine receptor D2): marker via orthology, IEA based on Drd2 (Rno)
- GAD1 (glutamate decarboxylase 1): implicated, IAGP PMID:27967329 | marker via orthology, IEA based on Gad1 (Rno)
- GAD2 (glutamate decarboxylase 2): implicated, IAGP PMID:27967329

Identifier: DOID:1742
Synonyms: drug-induced psychosis; drug-induced psychotic disorder
Parent terms: is a drug-induced mental disorder
